Organism: Mus musculus
Source: MSigDB 2026.2.Mm, GO biological process

Members (57):
- Cblb (Cbl proto-oncogene b)
- Rala (Ras like proto-oncogene A)
- Syne1 (spectrin repeat containing, nuclear envelope 1)
- Eps15 (EGFR pathway substrate 15)
- Ppp3r1 (protein phosphatase 3, regulatory subunit B, alpha isoform (calcineurin B, type I))
- Ophn1 (oligophrenin 1)
- Lpar1 (lysophosphatidic acid receptor 1)
- Iqsec1 (IQ motif and Sec7 domain 1)
- Pick1 (protein interacting with C kinase 1)
- Caly (calcyon neuron-specific vesicular protein)
- Myo6 (myosin VI)
- Nrg1 (neuregulin 1)
- Usp46 (ubiquitin specific peptidase 46)
- Ap2a2 (adaptor-related protein complex 2, alpha 2 subunit)
- Dnm2 (dynamin 2)
- Iqsec2 (IQ motif and Sec7 domain 2)
- Ap2b1 (adaptor-related protein complex 2, beta 1 subunit)
- Rnf220 (ring finger protein 220)
- Ap2a1 (adaptor-related protein complex 2, alpha 1 subunit)
- Rnf34 (ring finger protein 34)
- Scrib (scribbled planar cell polarity)
- Rab11fip5 (RAB11 family interacting protein 5 (class I))
- Rabep1 (rabaptin, RAB GTPase binding effector protein 1)
- Hip1 (huntingtin interacting protein 1)
- Nedd4 (neural precursor cell expressed, developmentally down-regulated 4)
- Lrp1 (low density lipoprotein receptor-related protein 1)
- Ap2m1 (adaptor-related protein complex 2, mu 1 subunit)
- Susd4 (sushi domain containing 4)
- Arc (activity regulated cytoskeletal-associated protein)
- Tspan7 (tetraspanin 7)
- Hap1 (huntingtin-associated protein 1)
- Hpca (hippocalcin)
- Drd4 (dopamine receptor D4)
- Sirt2 (sirtuin 2)
- Tamalin (trafficking regulator and scaffold protein tamalin)
- Iqsec3 (IQ motif and Sec7 domain 3)
- Tmub1 (transmembrane and ubiquitin-like domain containing 1)
- Mdm2 (MDM2 proto-oncogene)
- Syt17 (synaptotagmin XVII)
- Pacsin1 (protein kinase C and casein kinase substrate in neurons 1)
- Ap2s1 (adaptor-related protein complex 2, sigma 1 subunit)
- Numb (NUMB endocytic adaptor protein)
- Rnf216 (ring finger protein 216)
- Mib2 (mindbomb E3 ubiquitin protein ligase 2)
- Efnb2 (ephrin B2)
- Itgb3 (integrin beta 3)
- Gsg1l (GSG1-like)
- Ncdn (neurochondrin)
- Sh3glb2 (SH3-domain GRB2-like endophilin B2)
- Atad1 (ATPase family, AAA domain containing 1)
- Akap5 (A kinase anchor protein 5)
- Nedd4l (neural precursor cell expressed, developmentally down-regulated gene 4-like)
- Synj1 (synaptojanin 1)
- Vac14 (Vac14 homolog (S. cerevisiae))
- Ap3m1 (adaptor-related protein complex 3, mu 1 subunit)
- Drd3 (dopamine receptor D3)
- Pip5k1c (phosphatidylinositol-4-phosphate 5-kinase, type 1 gamma)

Gene list: GOBP_POSTSYNAPTIC_ENDOCYTOSIS
postsynaptic endocytosis
Exact source: GO:0140239
